Organism: Xenopus laevis
Source: Alliance of Genome Resources disease annotations
Evidence codes: IEA electronic annotation

Associated genes (2):
- prg4.L (proteoglycan 4 L homeolog): implicated via orthology, IEA based on PRG4 (Hsa)
- prg4.S (proteoglycan 4 S homeolog): implicated via orthology, IEA based on PRG4 (Hsa)

Disease: pericarditis
A pericardium disease that is characterized by an inflammation of the pericardium and has symptom chest pain.
Identifier: DOID:1787
Synonyms: pleuropericarditis
Parent terms: is a pericardium disease
